Leukoencephalopathy with Dystonia and Motor Neuropathy
Rattus norvegicus, Rat Genome Database disease ontology annotations

Identifier: DOID:9004065
Synonyms: autosomal dominant isolated somatotropin deficiency; leukoencephalopathy with dystonia and motor neuropathy, SCPx-deficient; LKDMN; STEROL CARRIER PROTEIN 2 DEFICIENCY
Parent terms: is a polyneuropathy; is a dystonia; is a Leukoencephalopathies
Evidence codes: ISO sequence orthology

Genes annotated directly (1):
- Scp2 (sterol carrier protein 2): ISO from OMIM; ISO from ClinVar PMID:16199547
